negative regulation of myoblast differentiation
Gallus gallus, Gene Ontology annotations

Any process that stops, prevents, or reduces the frequency, rate or extent of myoblast differentiation. A myoblast is a mononucleate cell type that, by fusion with other myoblasts, gives rise to the myotubes that eventually develop into skeletal muscle fibers.

Identifier: GO:0045662
Synonyms: down regulation of myoblast differentiation; down-regulation of myoblast differentiation; downregulation of myoblast differentiation
Parent terms: is a negative regulation of cell differentiation; is a regulation of myoblast differentiation
Regulates: negatively regulates myoblast differentiation
Child terms with annotated genes: negative regulation of cardiac muscle cell myoblast differentiation (1)
Aspect: biological process
Evidence codes: IEA electronic annotation; IMP mutant phenotype; ISS sequence or structural similarity

Genes annotated directly (2):
- TMEM182 (transmembrane protein 182): involved in, IMP PMID:34427057
- TBX3 (T-box transcription factor 3): involved in, IEA; ISS

Genes annotated directly: involved in, IEA (6):
A0A8V0XY91, DLL1, MSTN, NOTCH1, SOSTDC1, SRA1

Further genes annotated to more specific terms (1):
PRICKLE1
